Organism: Schizosaccharomyces pombe
Source: PomBase single-locus phenotype annotations

Genes whose perturbation gives this phenotype (1):
- ntp1 (alpha,alpha-trehalase Ntp1): ntp1delta (deletion, cell growth assay) PMID:11094289

Phenotype: sensitive to phlorizin during spore germination
A phenotype in which germinating spores show increased sensitivity to phlorizin. Cells stop growing (and may die) at a concentration of phlorizin that allows wild type cells to grow.
Identifier: FYPO:0002684
Synonyms: hypersensitive to phlorizin; sensitive to phloridzin during spore germination
Parent terms: is a increased sensitivity to chemical
